Phenotype: Cleft earlobe
Species: Homo sapiens
Database: Human Phenotype Ontology gene annotations
Description: Discontinuity in the convexity of the inferior margin of the lobe.
Identifier: HP:0011265
Synonyms: Bifid earlobe; Bifid lobe; Notched earlobe; Notched lobe
Parent terms: is a Abnormal earlobe morphology

Genes with this phenotype in their diseases (5):
- CAPRIN1 (cell cycle associated protein 1): neurodevelopmental disorder with language impairment, autism, and attention deficit-hyperactivity disorder (OMIM:620782, 1/12)
- COX7B (cytochrome c oxidase subunit 7B): Microphthalmia with linear skin defects syndrome (ORPHA:2556, occasional)
- HCCS (holocytochrome c synthase): Microphthalmia with linear skin defects syndrome (ORPHA:2556, occasional)
- MAN2C1 (mannosidase alpha class 2C member 1): congenital disorder of deglycosylation 2 (OMIM:619775, 1/5)
- NDUFB11 (NADH:ubiquinone oxidoreductase subunit B11): Microphthalmia with linear skin defects syndrome (ORPHA:2556, occasional)
